# pseudohypoaldosteronism

Organism: Homo sapiens
Source: Rat Genome Database disease ontology annotations
Evidence codes: EXP inferred from experiment; IAGP association of genotype and phenotype; ISS sequence or structural similarity; TAS traceable author statement

A heterogeneous group of disorders characterized by renal electrolyte transport dysfunctions. Congenital forms are rare autosomal disorders characterized by neonatal hypertension, HYPERKALEMIA, increased RENIN activity and ALDOSTERONE concentration. The Type I features HYPERKALEMIA with sodium wasting; Type II, HYPERKALEMIA without sodium wasting. Pseudohypoaldosteronism can be the result of a defective renal electrolyte transport protein or acquired after KIDNEY TRANSPLANTATION.

Genes annotated directly (12):
- SCNN1A (sodium channel epithelial 1 subunit alpha): EXP from CTD PMID:11752024; IAGP from ClinVar PMID:10403853; IAGP PMID:8589714
- SCNN1B (sodium channel epithelial 1 subunit beta): IAGP from ClinVar PMID:10362597; IAGP PMID:8589714
- STK39 (serine/threonine kinase 39): ISS from MouseDO
- WNK1 (WNK lysine deficient protein kinase 1): EXP from CTD PMID:22949526; IAGP PMID:11498583; TAS PMID:18547946
- GNAS-AS1 (GNAS antisense RNA 1): EXP from CTD
- KLHL3 (kelch like family member 3): EXP from CTD PMID:22406640; IAGP from ClinVar; IAGP from ClinVar PMID:22266938; 3 more
- NR3C2 (nuclear receptor subfamily 3 group C member 2): EXP from CTD; IAGP from ClinVar; IAGP PMID:16972228
- WNK4 (WNK lysine deficient protein kinase 4): EXP from CTD PMID:22949526; IAGP PMID:11498583; TAS PMID:18547946; 1 more
- GNAS (GNAS complex locus): EXP from CTD
- CUL3 (cullin 3): IAGP from ClinVar; IAGP from ClinVar PMID:22266938
- SCNN1G (sodium channel epithelial 1 subunit gamma): EXP from CTD PMID:8640238; IAGP PMID:8640238
- STX16 (syntaxin 16): EXP from CTD

Further genes annotated to more specific terms (1):
- LTBR (lymphotoxin beta receptor)

Identifier: DOID:4479
Synonyms: familial hyperpotassemia and hypertension; Familial Hypertensive Hyperkalemia; Familial Hypertensive Hyperkalemias; Pseudohypoaldosteronisms
Parent terms: is a renal tubular transport disease
Child terms with annotated genes: autosomal recessive pseudohypoaldosteronism type 1 (4); autosomal dominant pseudohypoaldosteronism type 1 (2); Pseudohypoaldosteronism, Type IID (1); Pseudohypoaldosteronism, Type IIA (2); Pseudohypoaldosteronism, Type IIC (1); Pseudohypoaldosteronism, Type IIB (1); Pseudohypoaldosteronism, Type IIE (1)
